Disease: Pierpont syndrome
Species: Homo sapiens
Database: Rat Genome Database disease ontology annotations
Description: An autosomal dominant intellectual developmental disorder that is characterized by distinctive facial characteristics, especially when smiling, plantar fat pads, and other limb anomalies and that has material basis in heterozygous mutation in the TBL1XR1 gene on chromosome 3q26.
Identifier: DOID:0081362
Synonyms: Plantar lipomatosis-facial dysmorphism-developmental delay syndrome; Plantar lipomatosis, unusual facies, and developmental delay; Plantar lipomatosis-unusual facies-developmental delay syndrome; PRPTS
Parent terms: is a autosomal dominant intellectual developmental disorder; is a syndrome; is a lipomatosis; is a Facies; is a Developmental Disabilities
Evidence codes: EXP inferred from experiment; IAGP association of genotype and phenotype; ISS sequence or structural similarity

Genes annotated directly (1):
- TBL1XR1 (TBL1X/Y related 1): EXP from CTD; IAGP from ClinVar; IAGP from OMIM; 10 more
